Organism: Mus musculus
Source: miEAA, GO Annotations indirect mature

microRNAs (8):
mmu-miR-15a-5p, mmu-miR-29a-3p, mmu-miR-3470a, mmu-miR-3473d, mmu-miR-484, mmu-miR-532-3p, mmu-miR-674-5p, mmu-miR-758-3p

microRNA set: CX3C chemokine receptor binding (GO:0031737)
